GO0030061 mitochondrial crista
Homo sapiens, miEAA, miRWalk GO mature

microRNAs (8):
- hsa-miR-192-5p
- hsa-miR-215-5p
- hsa-miR-222-3p
- hsa-miR-30a-5p
- hsa-miR-320a-3p
- hsa-miR-34a-5p
- hsa-miR-375-3p
- hsa-miR-455-3p
